# bile duct carcinoma

Organism: Homo sapiens
Source: Alliance of Genome Resources disease annotations
Evidence codes: IEA electronic annotation; IEP expression pattern

A bile duct cancer that has material basis in abnormally proliferating cells derives from epithelial cells.

Associated genes (3):
- DACT2 (dishevelled binding antagonist of beta catenin 2): implicated via orthology, IEA based on dact2 (Dre)
- MSLN (mesothelin): marker, IEP PMID:17276942
- SLC7A5 (solute carrier family 7 member 5): marker, IEP PMID:24890221

Further genes annotated to more specific terms (113):
ABCC2 ADRB2 ALB ALOX5 ANXA2 ANXA8 APC APOA1 ARID1A ASPH ATG101 BAP1 BECN1 BRAF CDKN2A CST1 CYCS EPO EPOR EZH2 FAS FASLG FGF2 FOXP3 FSCN1
FUT1 FUT2 GATA6 GNAS GSTM1 GSTP1 HDAC6 HGF HSP90AA1 HSP90AB1 IDH2 IL1R2 IL4R IL6 INS KIT KMT2C KRAS KRT7 LCN2 LRP1B MDM2 MET MGMT MIR152
MIR155 MIR192 MIR200B MIR21 MIR221 MIR494 MKI67 MMP2 MMP9 MTHFR MUC1 MUC16 MUC2 MUC3A MUC4 MUC5AC MUC5B MUC6 NAT2 NCAM1 NOS2 NOTCH1 NR1H4 OGG1 OSBP2
OSBPL7 PANX2 PAWR PBRM1 PIR PPIA PPP3CA PREX2 PRRG4 PRSS2 PRSS56 PTEN PTGS2 RAC1 RASSF8 REG1A RNF39 RNF43 RUNX1 RUNX3 SLC4A4 SLC60A1 SMAD4 SOCS3 SOX17
SOX2 TEP1 TERC TGFB1 TGFBR2 THBS1 TNC TNFAIP3 TTR UGT1A9 WDHD1 WNT9A XPO1

Identifier: DOID:4897
Parent terms: is a carcinoma; is a bile duct cancer
Child terms with annotated genes: bile duct adenocarcinoma (114)
